Organism: Canis lupus familiaris
Source: Gene Ontology annotations
Aspect: biological process
Evidence codes: IBA biological aspect of ancestor; IEA electronic annotation

Genes annotated directly (1):
- GLUL (glutamate-ammonia ligase): involved in, IEA; IBA

Shown not to apply (1):
- LGSN (lengsin, lens protein with glutamine synthetase domain): involved in, IBA

GO term: L-glutamine biosynthetic process
The chemical reactions and pathways resulting in the formation of L-glutamine.
Identifier: GO:1901704
Synonyms: L-glutamine anabolism; L-glutamine biosynthesis; L-glutamine formation; L-glutamine synthesis
Parent terms: is a L-glutamine metabolic process; is a glutamate family amino acid biosynthetic process
